Organism: Mus musculus
Source: Enrichr library MGI Mammalian Phenotype 2017
Set type: genes associated with a phenotype

Genes (31):
Ppm1a CMAHP Gpa33 Lum Hspb1 Ankrd1 Gipc1 Cpb2 Nox1 Bmal1 Sdc4 Aebp1 Ncoa6 Fn1 Nlrp6 Daam1 Plec Mmp7 Arpc3 Nono Plg Prkch Bub1b THUMPD3-AS1 Il6
Gab1 Lpp Cav1 Slpi TP63 Cd44

Set: MP:0001792 impaired wound healing
